Organism: Saccharomyces cerevisiae
Source: YeastEnrichr library GO Biological Process 2018
Set type: genes annotated to a Gene Ontology biological process

Genes (10):
CIN4, CIN2, PAC10, GIM4, YKE2, GIM3, RBL2, GIM5, CIN1, PAC2

Gene list: tubulin complex assembly (GO:0007021)
